Disease: autosomal recessive nonsyndromic deafness 91
Species: Rattus norvegicus
Database: Rat Genome Database disease ontology annotations
Description: An autosomal recessive nonsyndromic deafness that has material basis in mutation in the SERPINB6 gene on chromosome 6p25.
Identifier: DOID:0110536
Synonyms: autosomal recessive deafness 91; autosomal recessive nonsyndromic hearing loss 91; DFNB91; SERPINB6 autosomal recessive nonsyndromic deafness; SERPINB6-RELATED CONDITION
Parent terms: is a autosomal recessive nonsyndromic deafness
Evidence codes: ISO sequence orthology

Genes annotated directly (1):
- Serpinb6a (serpin family B member 6A): ISO from OMIM; ISO from ClinVar PMID:17576681
